Organism: Sus scrofa
Source: Gene Ontology annotations
Aspect: biological process
Evidence codes: IBA biological aspect of ancestor; IEA electronic annotation

Genes annotated directly (1):
- NLRP12 (NLR family pyrin domain containing 12): involved in, IBA; IEA

Genes annotated directly: involved in, IEA (18):
ADGRG3, TRAF1, NMI, CCN3, DAB2IP, NFKBIA, PPM1B, BCL3, NLRC3, RELA, ADIPOR1, CPNE1, DDX3X, FOXJ1, IFI35, TRIM15, CYLD, FBXW11

GO term: negative regulation of non-canonical NF-kappaB signal transduction
Any process that stops, prevents or reduces the frequency, rate or extent of non-canonical NF-kappaB signaling cascade.
Identifier: GO:1901223
Synonyms: down regulation of NIK/NF-kappaB cascade; down regulation of non-canonical NF-KB signaling; down regulation of noncanonical NF-kappaB signaling; down regulation of noncanonical nuclear factor kappaB (NF-kappaB) pathway; down-regulation of NIK/NF-kappaB cascade; down-regulation of non-canonical NF-KB signaling
Parent terms: is a regulation of non-canonical NF-kappaB signal transduction; is a negative regulation of intracellular signal transduction
Regulates: negatively regulates non-canonical NF-kappaB signal transduction
